# interleukin-23-mediated signaling pathway

Organism: Homo sapiens
Source: miEAA, miRPathDB GO Biological process mature

microRNAs (2):
- hsa-miR-125a-5p
- hsa-miR-148a-3p
